# transcobalamin II deficiency

Organism: Rattus norvegicus
Source: Alliance of Genome Resources disease annotations
Evidence codes: IEA electronic annotation

A vitamin B12 deficiency that is characterized by a lack of vitamin B12 intestinal absorption resulting from a deficiency in the B12 transport protein TCII.

Associated genes (1):
- Tcn2 (transcobalamin 2): implicated via orthology, IEA based on TCN2 (Hsa)

Identifier: DOID:0050818
Synonyms: TC II deficiency; TCN2 deficiency
Parent terms: is a vitamin B12 deficiency
